Cell type: Ventricular zone cell, Heart
Species: Mus musculus
Database: CellMarker 2.0
Papers: An OTX2-PAX3 signaling axis regulates Group 3 medulloblastoma cell fate. Nature communications 2020 (PMID 32686664)
Tissue: Heart
Condition: normal

Marker genes (1):
- Ptf1a (pancreas specific transcription factor, 1a): experiment (PMID 32686664)
